# PMC6308911-mmc1.xlsx-ENCODE IR IGH NGH-Unnamed 44 INSR

Organism: Homo sapiens
Source: Enrichr library Rummagene kinases
Set type: gene sets mined from supplementary tables of open-access papers
Resource: https://rummagene.com/

Genes (18):
RAMP1, SMPDL3A, FRAS1, CD302, GPRC5C, MX2, DYNC1I1, ACAN, TMEM119, SLC7A2, CRYAB, MX1, PI15, DAB1, MET, C7, EZR, MMP17

Study: PMC6308911
